Canonical NF-KB pathway
Homo sapiens, miEAA, miRPathDB WikiPathways mature

microRNAs (5):
hsa-miR-15a-5p, hsa-miR-199a-5p, hsa-miR-2054, hsa-miR-381-3p, hsa-miR-503-5p
